Disease: Nonmotile sperm
Species: Homo sapiens
Database: DisGeNET, all sources
UMLS: C4023001
Class: Finding

Score 0.1 to 0.3 (6):
- DNAAF5 (dynein axonemal assembly factor 5)
- CATSPER1 (cation channel sperm associated 1)
- CATSPER2 (cation channel sperm associated 2)
- STRC (stereocilin)
- RSPH9 (radial spoke head component 9)
- GAS2L2 (growth arrest specific 2 like 2)
